# Lung-pericyte cell

Organism: Homo sapiens
Source: Harmonizome dataset Tabula Sapiens Gene-Cell Associations
Set type: cell type
Association: gene-cell type associations by differential expression of gene across cell types
Measurement: gene expression by RNA-seq

pericyte cell from lung associated with CL_0000669 (Tabula Sapiens)

Genes (100):
- KCNK3 (potassium two pore domain channel subfamily K member 3)
- TBX4 (T-box transcription factor 4)
- COX4I2 (cytochrome c oxidase subunit 4I2)
- KCNK17 (potassium two pore domain channel subfamily K member 17)
- HIGD1B (HIG1 hypoxia inducible domain family member 1B)
- EGFL6 (EGF like domain multiple 6)
- DGKG (diacylglycerol kinase gamma)
- TRPC6 (transient receptor potential cation channel subfamily C member 6)
- INMT (indolethylamine N-methyltransferase)
- NKD1 (NKD inhibitor of Wnt signaling pathway 1)
- P2RY14 (purinergic receptor P2Y14)
- LAMC3 (laminin subunit gamma 3)
- CCDC102B (coiled-coil domain containing 102B)
- FOXF2 (forkhead box F2)
- RGN (regucalcin)
- GJA4 (gap junction protein alpha 4)
- MATN3 (matrilin 3)
- ADRA1D (adrenoceptor alpha 1D)
- HSPA2 (heat shock protein family A (Hsp70) member 2)
- FAM162B (family with sequence similarity 162 member B)
- CSPG4 (chondroitin sulfate proteoglycan 4)
- PAG1 (phosphoprotein membrane anchor with glycosphingolipid microdomains 1)
- LZTS1 (leucine zipper tumor suppressor 1)
- AOC3 (amine oxidase copper containing 3)
- TMEM204 (transmembrane protein 204)
- AFF2 (ALF transcription elongation factor 2)
- LRCOL1 (leucine rich colipase like 1)
- KLHL23 (kelch like family member 23)
- RIMS3 (regulating synaptic membrane exocytosis 3)
- KCNQ4 (potassium voltage-gated channel subfamily Q member 4)
- NTNG2 (netrin G2)
- CACNA1H (calcium voltage-gated channel subunit alpha1 H)
- PDGFRB (platelet derived growth factor receptor beta)
- TBX2 (T-box transcription factor 2)
- ARHGEF17 (Rho guanine nucleotide exchange factor 17)
- CHN1 (chimerin 1)
- FOXF1 (forkhead box F1)
- PPP1R14A (protein phosphatase 1 regulatory inhibitor subunit 14A)
- TMEM74B (transmembrane protein 74B)
- TMEM106C (transmembrane protein 106C)
- TRPC3 (transient receptor potential cation channel subfamily C member 3)
- CCDC68 (coiled-coil domain containing 68)
- RRAD (RRAD, Ras related glycolysis inhibitor and calcium channel regulator)
- SYNM (synemin)
- SGIP1 (SH3GL interacting endocytic adaptor 1)
- NR2F1 (nuclear receptor subfamily 2 group F member 1)
- HEYL (hes related family bHLH transcription factor with YRPW motif like)
- SLC6A4 (solute carrier family 6 member 4)
- KCNJ6 (potassium inwardly rectifying channel subfamily J member 6)
- ITGA1 (integrin subunit alpha 1)
- TBX5 (T-box transcription factor 5)
- VWCE (von Willebrand factor C and EGF domains)
- CDH6 (cadherin 6)
- ADGRG6 (adhesion G protein-coupled receptor G6)
- HAPLN2 (hyaluronan and proteoglycan link protein 2)
- PCDHA9 (protocadherin alpha 9)
- EXOG (exo/endonuclease G)
- ADAMTSL3 (ADAMTS like 3)
- COXFA4L2 (cytochrome c oxidase hypoxia associated subunit FA4L2)
- WFDC1 (WAP four-disulfide core domain 1)
- HES4 (hes family bHLH transcription factor 4)
- TCF21 (transcription factor 21)
- ADAMTS8 (ADAM metallopeptidase with thrombospondin type 1 motif 8)
- PLEKHH2 (pleckstrin homology, MyTH4 and FERM domain containing H2)
- MYO1B (myosin IB)
- FGFR4 (fibroblast growth factor receptor 4)
- PDZD2 (PDZ domain containing 2)
- GUCY1A2 (guanylate cyclase 1 soluble subunit alpha 2)
- DPYSL2 (dihydropyrimidinase like 2)
- CRIM1 (cysteine rich transmembrane BMP regulator 1)
- HOXA5 (homeobox A5)
- FOXS1 (forkhead box S1)
- SPON2 (spondin 2)
- OBSCN (obscurin, cytoskeletal calmodulin and titin-interacting RhoGEF)
- BGN (biglycan)
- STXBP4 (syntaxin binding protein 4)
- VCL (vinculin)
- ARHGAP42 (Rho GTPase activating protein 42)
- PEAR1 (platelet endothelial aggregation receptor 1)
- JPH4 (junctophilin 4)
- PDE8B (phosphodiesterase 8B)
- SEMA6D (semaphorin 6D)
- SCN7A (sodium voltage-gated channel alpha subunit 7)
- HIP1 (huntingtin interacting protein 1)
- TTN (titin)
- PRPS2 (phosphoribosyl pyrophosphate synthetase 2)
- TPM1 (tropomyosin 1)
- NT5DC2 (5'-nucleotidase domain containing 2)
- FCN3 (ficolin 3)
- RAPGEF5 (Rap guanine nucleotide exchange factor 5)
- TESC (tescalcin)
- HTR1F (5-hydroxytryptamine receptor 1F)
- POPDC2 (popeye domain cAMP effector 2)
- PDE5A (phosphodiesterase 5A)
- TPM2 (tropomyosin 2)
- NR2F2 (nuclear receptor subfamily 2 group F member 2)
- DOK6 (docking protein 6)
- HACD1 (3-hydroxyacyl-CoA dehydratase 1)
- ABCA3 (ATP binding cassette subfamily A member 3)
- ETV1 (ETS variant transcription factor 1)
